PE(24:1(15Z)/20:3(8Z,11Z,14Z))
Homo sapiens, Harmonizome dataset HMDB Metabolites of Enzymes

Link: http://www.hmdb.ca/metabolites/HMDB09761
Set type: metabolite
Association: protein-metabolite associations by manual literature curation
Measurement: association by literature curation

Genes (42):
ABHD4 ATP10A ATP10B ATP10D ATP11A ATP11B ATP11C ATP8A1 ATP8A2 ATP8B1 ATP8B2 ATP8B3 ATP8B4 ATP9A CEPT1 NAPEPLD PEBP1 PEBP4 PEMT PISD PLA2G10 PLA2G12B PLA2G1B PLA2G2D PLA2G2E
PLA2G2F PLA2G3 PLA2G4A PLA2G4B PLA2G5 PLA2G6 PLD1 PLD2 PLD3 PLD4 PLSCR1 PLSCR2 PLSCR3 PLSCR4 PLSCR5 PLTP SELENOI
